GO term: histamine biosynthetic process
Species: Danio rerio
Database: Gene Ontology annotations
Description: The chemical reactions and pathways resulting in the formation of histamine, a physiologically active amine, found in plant and animal tissue and released from mast cells as part of an allergic reaction in humans.
Identifier: GO:0001694
Synonyms: histamine anabolism; histamine biosynthesis; histamine formation; histamine synthesis
Parent terms: is a histamine metabolic process; is a biogenic amine biosynthetic process
Aspect: biological process
Evidence codes: IBA biological aspect of ancestor

Genes annotated directly (1):
- hdc (histidine decarboxylase): involved in, IBA
